COLO201
Homo sapiens, Harmonizome dataset CCLE Cell Line Gene Mutation Profiles

A immortal human B cell line cell that has the characteristics: Human B lymphocytes transformed by Epstein-Barr Virus. This B cell lines derived from Mongoloid Minority Groups in South America. (Cell Line Ontology, CLO_0051130)

Set type: cell line
Association: gene-cell line associations by mutation of gene in cell line
Measurement: gene mutation by hybrid capture sequencing

Genes (68):
- ADAM17 (ADAM metallopeptidase domain 17)
- ADAM28 (ADAM metallopeptidase domain 28)
- ADAM29 (ADAM metallopeptidase domain 29)
- AFF4 (ALF transcription elongation factor 4)
- AKAP12 (A-kinase anchoring protein 12)
- ALPK1 (alpha kinase 1)
- APC (APC regulator of Wnt signaling pathway)
- BRAF (B-Raf proto-oncogene, serine/threonine kinase)
- CACNB2 (calcium voltage-gated channel auxiliary subunit beta 2)
- CEP43 (centrosomal protein 43)
- CLTCL1 (clathrin heavy chain like 1)
- COQ8A (coenzyme Q8A)
- CREB3L2 (cAMP responsive element binding protein 3 like 2)
- DAPK1 (death associated protein kinase 1)
- DNAH8 (dynein axonemal heavy chain 8)
- DNMT3B (DNA methyltransferase 3 beta)
- EPHA6 (EPH receptor A6)
- EPHA7 (EPH receptor A7)
- ERBB4 (erb-b2 receptor tyrosine kinase 4)
- ETV1 (ETS variant transcription factor 1)
- FLI1 (Fli-1 proto-oncogene, ETS transcription factor)
- FMN2 (formin 2)
- GNAS (GNAS complex locus)
- GRIA3 (glutamate ionotropic receptor AMPA type subunit 3)
- HNF1A (HNF1 homeobox A)
- ILK (integrin linked kinase)
- ITPR2 (inositol 1,4,5-trisphosphate receptor type 2)
- MAML2 (mastermind like transcriptional coactivator 2)
- MAML3 (mastermind like transcriptional coactivator 3)
- MAP3K1 (mitogen-activated protein kinase kinase kinase 1)
- MAP3K14 (mitogen-activated protein kinase kinase kinase 14)
- MET (MET proto-oncogene, receptor tyrosine kinase)
- MIEN1 (migration and invasion enhancer 1)
- MTOR (mechanistic target of rapamycin kinase)
- NCAM1 (neural cell adhesion molecule 1)
- NEK3 (NIMA related kinase 3)
- NLRP3 (NLR family pyrin domain containing 3)
- NPM1 (nucleophosmin 1)
- NPR1 (natriuretic peptide receptor 1)
- NR1H2 (nuclear receptor subfamily 1 group H member 2)
- NUP153 (nucleoporin 153)
- PAX3 (paired box 3)
- PAX5 (paired box 5)
- PDE4DIP (phosphodiesterase 4D interacting protein)
- PDK4 (pyruvate dehydrogenase kinase 4)
- PLCG2 (phospholipase C gamma 2)
- PLK1 (polo like kinase 1)
- PMS2 (PMS1 homolog 2, mismatch repair system component)
- PRKDC (protein kinase, DNA-activated, catalytic subunit)
- RAG1 (recombination activating 1)
- RAPGEF2 (Rap guanine nucleotide exchange factor 2)
- RECQL4 (RecQ like helicase 4)
- RPGRIP1 (RPGR interacting protein 1)
- RPS6KL1 (ribosomal protein S6 kinase like 1)
- RUNX1T1 (RUNX1 partner transcriptional co-repressor 1)
- SACS (sacsin molecular chaperone)
- SETDB1 (SET domain bifurcated histone lysine methyltransferase 1)
- STAG3 (STAG3 cohesin complex component)
- STK25 (serine/threonine kinase 25)
- TAOK2 (TAO kinase 2)
- TAOK3 (TAO kinase 3)
- TCF21 (transcription factor 21)
- TENM1 (teneurin transmembrane protein 1)
- TG (thyroglobulin)
- TP63 (tumor protein p63)
- TTN (titin)
- VEGFC (vascular endothelial growth factor C)
- VPS13B (vacuolar protein sorting 13 homolog B)
